microRNA set: positive regulation of epithelial cell proliferation involved in lung morphogenesis (GO:0060501)
Species: Rattus norvegicus
Database: miEAA, GO Annotations indirect mature

microRNAs (1):
rno-let-7d-3p
